Organism: Saccharomyces cerevisiae
Source: YeastEnrichr library GO Biological Process 2018
Set type: genes annotated to a Gene Ontology biological process

Genes (12):
LAM4, ARV1, LAM1, SIP3, YSP2, LAM6, DET1, LAM5, OSH3, KES1, NPC2, OSH2

Set: intracellular lipid transport (GO:0032365)
